Moderate obesity
Homo sapiens, DisGeNET, all sources

UMLS: C0694533
Class: Disease or Syndrome

Score below 0.1, mostly text-mined (12):
ADRB3 ACE DRD4 EGF GSR IL6 ENPP1 CCL2 TNF NR0B2 ADIPOQ COPD
